# sperm individualization complex

Organism: Drosophila melanogaster
Source: FlyBase phenotype annotations (phenotypic class, or the anatomical structure affected)

Genes whose perturbation gives this phenotype (44):
- Taz (Tafazzin): Taz<Δ161> PMID:34506510
- orb2 (orb2): orb2<36> PMID:23209437; orb2<ΔQ> PMID:24830287; orb2<ΔQ> PMID:23209437
- mir-316 (mir-316 stem loop): mir-316<KO> PMID:33176138
- S-Lap1 (Sperm-Leucylaminopeptidase 1): S-Lap1<Δ7> PMID:30802236
- S-Lap3 (Sperm-Leucylaminopeptidase 3): S-Lap3<MB01319> PMID:30802236
- Spn77Bc (Serpin 77Bc): Spn77Bc<SK1> PMID:29051389; Spn77Bc<SK4> PMID:29051389
- Dis3l2 (Dis3 like 3'-5' exoribonuclease 2): Dis3l2<SK5> PMID:27974621
- Rsph1 (Radial spoke head protein 1): Rsph1<Δ290> PMID:31281031
- tous (testes of unusual size): tous<MB01614> (decreased number) PMID:34822845
- wam (wampa): wam<KO> (decreased number) PMID:32387369
- Ack (Activated Cdc42 kinase): Ack<86> PMID:22615583
- Cyp40 (Cyclophilin 40): Cyp40<KO> PMID:33176138
- atlas (atlas): atlas<Δ> (spermatogenesis) PMID:34478447
- maca (maca): maca<null> (spermatogenesis) PMID:34181646
- Vang (Van Gogh): Vang<stbm-6> PMID:31391193
- Rsph9 (Radial spoke head protein 9): Rsph9<Δ235> PMID:31281031
- sac (sterile affecting ciliogenesis): sac<MB11257> (decreased number) PMID:34822845
- tbrd-1 (testis-specifically expressed bromodomain containing protein-1): tbrd-1<1> PMID:23213453
- Rsph3 (Radial spoke head protein 3): Rsph3<Δ3-5> PMID:31281031
- Pif1A (PFTAIRE-interacting factor 1A): Pif1A<1> PMID:30741974
- pelo (pelota): pelo<PB60> PMID:30824860
- loopin-1 (loopin-1): loopin-1<MI06848> PMID:30802236
- ntc (nutcracker): ntc<ms771> PMID:21529711
- mmm (missing minor mitochondria): mmm<MB04232> (decreased number) PMID:34822845
- blanks (blanks): blanks<KG00804> PMID:21912621; blanks<KG00804> PMID:21300896
- cmb (combover): cmb<KO> PMID:31391193
- Stat92E (Signal-transducer and activator of transcription protein at 92E): Stat92E<06346> PMID:38703942
- bam (bag of marbles): bam<tub3'.Tag:HA> PMID:23154414
- Hsp60C (Heat shock protein 60C): Hsp60C<KO> PMID:33177084
- Prosalpha4T1 (Proteasome alpha4 subunit, Testis-specific 1): Prosα4T1<SK2> PMID:29051389
- Bug22 (Basal body up regulated gene 22): Bug22<KO> PMID:24414207
- Rsph4a (Radial spoke head protein 4a): Rsph4a<Δ409> PMID:31281031
- mlt (mulet): mlt<EY02157> PMID:22885996; mlt<G18151> PMID:22885996; mlt<1> PMID:22885996
- S-Lap4 (Sperm-Leucylaminopeptidase 4): S-Lap4<MB11296> PMID:30802236
- Prosalpha6T (Proteasome alpha6 subunit, Testis-specific): Prosα6T<KO> PMID:33177084
- S-Lap2 (Sperm-Leucylaminopeptidase 2): S-Lap2<MI14597> PMID:30802236
- S-Lap5 (Sperm-Leucylaminopeptidase 5): S-Lap5<Δ14> PMID:30802236
- dgo (diego): dgo<380> PMID:31391193
- gdrd (goddard): gdrd<1> (decreased number) PMID:33712569; gdrd<1> PMID:33712569
- dsh (dishevelled): dsh<1> PMID:31391193
- Rsbp15 (Radial spoke binding protein 15): Rsbp15<ΔPKA> PMID:31281031; Rsbp15<KO> PMID:31281031
- DZIP1 (DZIP1): DZIP1<1> PMID:31821146
- HBS1 (HBS1): HBS1<172> PMID:30824860; HBS1<48> PMID:30824860; HBS1<1> PMID:30824860
- Usp14 (Ubiquitin specific protease 14): Usp14<Δ32> PMID:31974276
